Organism: Drosophila melanogaster
Source: FlyEnrichr library GO Biological Process GeneRIF Predicted zscore
Set type: genes predicted for the term from their co-expression with genes already linked to it

Genes (10):
asl, Atg16, ball, feo, Incenp, Klp67A, pav, Pbp49, polo, rept

Set: cysteine biosynthetic process (GO:0019344)
